Organism: Homo sapiens
Source: CellMarker 2.0
Tissue: Brain
Condition: Glioblastoma

Marker genes (2):
- OLIG2 (oligodendrocyte transcription factor 2): experiment (PMID 32253265)
- OLIG1 (oligodendrocyte transcription factor 1): experiment (PMID 32253265)

Cell type: Oligodendroglial cell, Brain, Glioblastoma
Papers: Tumor Microenvironment Is Critical for the Maintenance of Cellular States Found in Primary Glioblastomas. Cancer discovery 2020 (PMID 32253265)
